# sensory perception of sour taste

Organism: Gallus gallus
Source: Gene Ontology annotations
Aspect: biological process
Evidence codes: IEA electronic annotation

The series of events required to receive a sour taste stimulus, convert it to a molecular signal, and recognize and characterize the signal. This is a neurological process.

Genes annotated directly (2):
- PKD2L1 (polycystin 2 like 1, transient receptor potential cation channel): involved in, IEA
- ASIC2 (acid sensing ion channel subunit 2): involved in, IEA

Identifier: GO:0050915
Synonyms: sour taste perception
Parent terms: is a sensory perception of taste
Child terms with annotated genes: detection of chemical stimulus involved in sensory perception of sour taste (1)
